endocardial cushion to mesenchymal transition
Bos taurus, Gene Ontology annotations

A transition where an endocardial cushion cell loses apical/basolateral polarity, severs intercellular adhesive junctions, degrades basement membrane components and becomes a migratory mesenchymal cell.

Identifier: GO:0090500
Parent terms: is a cardiac epithelial to mesenchymal transition
Child terms with annotated genes: endocardial cushion to mesenchymal transition involved in heart valve formation (1)
Aspect: biological process
Evidence codes: ISS sequence or structural similarity

Genes annotated directly (1):
- HAS2 (hyaluronan synthase 2): involved in, ISS

Further genes annotated to more specific terms (1):
EFNA1
